Relations of Homo sapiens DNAJC30 in MSigDB transcription factor motif sets, through Pathway Commons

DNAJC30 has its expression controlled by OR5I1; TCF3.